# taeniasis

Organism: Homo sapiens
Source: Harmonizome dataset DISEASES Text-mining Gene-Disease Association Evidence Scores
Set type: disease
Association: gene-disease associations from automated text-mining of biomedical literature
Measurement: association by text-mining

A parasitic helminthiasis infectious disease that has_material_basis_in Taenia solium or has_material_basis_in Taenia saginata, which are transmitted_by ingestion of undercooked contaminated meat. (Human Disease Ontology, DOID_0050596)

Genes (118):
- TACSTD2 (tumor associated calcium signal transducer 2)
- SLAMF9 (SLAM family member 9)
- RRAGB (Ras related GTP binding B)
- CTSL (cathepsin L)
- SPIN4 (spindlin family member 4)
- RTP1 (receptor transporter protein 1)
- STYX (serine/threonine/tyrosine interacting protein)
- ILF2 (interleukin enhancer binding factor 2)
- SHE (Src homology 2 domain containing E)
- UBR5 (ubiquitin protein ligase E3 component n-recognin 5)
- CDCA8 (cell division cycle associated 8)
- CALR (calreticulin)
- TES (testin LIM domain protein)
- RETNLB (resistin like beta)
- SLAMF1 (signaling lymphocytic activation molecule family member 1)
- CD79A (CD79a molecule)
- SP7 (Sp7 transcription factor)
- CD4 (CD4 molecule)
- ARG1 (arginase 1)
- NELFCD (negative elongation factor complex member C/D)
- NFKBIB (NFKB inhibitor beta)
- ACOT13 (acyl-CoA thioesterase 13)
- SLC5A11 (solute carrier family 5 member 11)
- SETD1A (SET domain containing 1A, histone lysine methyltransferase)
- SLAMF6 (SLAM family member 6)
- MRC1 (mannose receptor C-type 1)
- CRLF1 (cytokine receptor like factor 1)
- CDIPT (CDP-diacylglycerol--inositol 3-phosphatidyltransferase)
- TUBB (tubulin beta class I)
- RFXANK (regulatory factor X associated ankyrin containing protein)
- FABP6 (fatty acid binding protein 6)
- CCL5 (C-C motif chemokine ligand 5)
- SEMA4A (semaphorin 4A)
- ALB (albumin)
- SRCIN1 (SRC kinase signaling inhibitor 1)
- ANGPTL6 (angiopoietin like 6)
- CLEC10A (C-type lectin domain containing 10A)
- TLR4 (toll like receptor 4)
- ANKRD11 (ankyrin repeat domain 11)
- NBPF8 (NBPF member 8)
- FN1 (fibronectin 1)
- STAT6 (signal transducer and activator of transcription 6)
- DYNLL1 (dynein light chain LC8-type 1)
- MDH1 (malate dehydrogenase 1)
- PI3 (peptidase inhibitor 3)
- TAC1 (tachykinin precursor 1)
- NAA50 (N-alpha-acetyltransferase 50, NatE catalytic subunit)
- TGFBR3 (transforming growth factor beta receptor 3)
- IL4 (interleukin 4)
- CFAP74 (cilia and flagella associated protein 74)
- WDFY2 (WD repeat and FYVE domain containing 2)
- TLR2 (toll like receptor 2)
- GADD45G (growth arrest and DNA damage inducible gamma)
- TPM2 (tropomyosin 2)
- MON1A (MON1 vesicular trafficking associated A)
- DUT (deoxyuridine triphosphatase)
- HM13 (histocompatibility minor 13)
- CD69 (CD69 molecule)
- TACR1 (tachykinin receptor 1)
- GPI (glucose-6-phosphate isomerase)
- LY75 (lymphocyte antigen 75)
- BOC (BOC cell adhesion associated, oncogene regulated)
- CCL2 (C-C motif chemokine ligand 2)
- GSTA3 (glutathione S-transferase alpha 3)
- TNFRSF25 (TNF receptor superfamily member 25)
- GSTA2 (glutathione S-transferase alpha 2)
- GSTA4 (glutathione S-transferase alpha 4)
- CCL3 (C-C motif chemokine ligand 3)
- HPGDS (hematopoietic prostaglandin D synthase)
- GSTA1 (glutathione S-transferase alpha 1)
- C5 (complement C5)
- ZNF77 (zinc finger protein 77)
- AGA (aspartylglucosaminidase)
- ALPG (alkaline phosphatase, germ cell)
- ALPP (alkaline phosphatase, placental)
- SH3BP5 (SH3 domain binding protein 5)
- ALPL (alkaline phosphatase, biomineralization associated)
- S100B (S100 calcium binding protein B)
- SETD2 (SET domain containing 2, histone lysine methyltransferase)
- CR2 (complement C3d receptor 2)
- STAB2 (stabilin 2)
- DCLK3 (doublecortin like kinase 3)
- IFNG (interferon gamma)
- CD19 (CD19 molecule)
- IL1B (interleukin 1 beta)
- TRPC1 (transient receptor potential cation channel subfamily C member 1)
- KCNAB2 (potassium voltage-gated channel subfamily A regulatory beta subunit 2)
- GLB1 (galactosidase beta 1)
- STIM1 (stromal interaction molecule 1)
- FLNA (filamin A)
- SHMT1 (serine hydroxymethyltransferase 1)
- MMP9 (matrix metallopeptidase 9)
- APOLD1 (apolipoprotein L domain containing 1)
- IL6 (interleukin 6)
- SLITRK1 (SLIT and NTRK like family member 1)
- RPLP2 (ribosomal protein lateral stalk subunit P2)
- TOX (thymocyte selection associated high mobility group box)
- TSPO (translocator protein)
- ZMPSTE24 (zinc metallopeptidase STE24)
- TNF (tumor necrosis factor)
- LBR (lamin B receptor)
- TLR8 (toll like receptor 8)
- ASPA (aspartoacylase)
- CLEC3A (C-type lectin domain family 3 member A)
- CLEC2B (C-type lectin domain family 2 member B)
- NBPF10 (NBPF member 10)
- IL5 (interleukin 5)
- TXN (thioredoxin)
- IL1R1 (interleukin 1 receptor type 1)
- TLR9 (toll like receptor 9)
- FOS (Fos proto-oncogene, AP-1 transcription factor subunit)
- SELENOS (selenoprotein S)
- SPO11 (SPO11 initiator of meiotic double strand breaks)
- TPI1 (triosephosphate isomerase 1)
- SERPINB3 (serpin family B member 3)
- NFKBIA (NFKB inhibitor alpha)
- NCAM1 (neural cell adhesion molecule 1)
- HLA-E (major histocompatibility complex, class I, E)
